electron carrier activity
Homo sapiens, Harmonizome dataset GO Molecular Function Annotations 2015

Any molecular entity that serves as an electron acceptor and electron donor in an electron transport chain. An electron transport chain is a process in which a series of electron carriers operate together to transfer electrons from donors to any of several different terminal electron acceptors to generate a transmembrane electrochemical gradient. (Gene Ontology, GO_0009055)

Link: http://amigo.geneontology.org/amigo/term/GO:0009055
Set type: molecular function

Genes (102):
- ADH5 (alcohol dehydrogenase 5 (class III), chi polypeptide)
- AIFM1 (apoptosis inducing factor mitochondria associated 1)
- AKR1A1 (aldo-keto reductase family 1 member A1)
- AKR1B1 (aldo-keto reductase family 1 member B)
- AKR1C4 (aldo-keto reductase family 1 member C4)
- AKR7A2 (aldo-keto reductase family 7 member A2)
- AKR7A3 (aldo-keto reductase family 7 member A3)
- ALDH2 (aldehyde dehydrogenase 2 family member)
- ALDH4A1 (aldehyde dehydrogenase 4 family member A1)
- AOC2 (amine oxidase copper containing 2)
- AOX1 (aldehyde oxidase 1)
- ASPH (aspartate beta-hydroxylase)
- CIAPIN1 (cytokine induced apoptosis inhibitor 1)
- COA6 (cytochrome c oxidase assembly factor 6)
- COX10 (cytochrome c oxidase assembly factor heme A:farnesyltransferase COX10)
- COX11 (cytochrome c oxidase copper chaperone COX11)
- COX15 (cytochrome c oxidase assembly factor COX15)
- COX4I1 (cytochrome c oxidase subunit 4I1)
- COX4I2 (cytochrome c oxidase subunit 4I2)
- COX5A (cytochrome c oxidase subunit 5A)
- COX5B (cytochrome c oxidase subunit 5B)
- COX6A1 (cytochrome c oxidase subunit 6A1)
- COX6A2 (cytochrome c oxidase subunit 6A2)
- COX6B1 (cytochrome c oxidase subunit 6B1)
- COX6B2 (cytochrome c oxidase subunit 6B2)
- COX6C (cytochrome c oxidase subunit 6C)
- COX7A1 (cytochrome c oxidase subunit 7A1)
- COX7A2 (cytochrome c oxidase subunit 7A2)
- COX7A2L (cytochrome c oxidase subunit 7A2 like)
- COX7B (cytochrome c oxidase subunit 7B)
- COX7B2 (cytochrome c oxidase subunit 7B2)
- COX7C (cytochrome c oxidase subunit 7C)
- COX8A (cytochrome c oxidase subunit 8A)
- COX8C (cytochrome c oxidase subunit 8C)
- COXFA4 (cytochrome c oxidase associated subunit FA4)
- CYB5A (cytochrome b5 type A)
- CYBA (cytochrome b-245 alpha chain)
- CYBB (cytochrome b-245 beta chain)
- CYC1 (cytochrome c1)
- CYCS (cytochrome c, somatic)
- CYP19A1 (cytochrome P450 family 19 subfamily A member 1)
- CYP1A2 (cytochrome P450 family 1 subfamily A member 2)
- DEGS1 (delta 4-desaturase, sphingolipid 1)
- DHDH (dihydrodiol dehydrogenase)
- DHRS3 (dehydrogenase/reductase 3)
- DMGDH (dimethylglycine dehydrogenase)
- ETFA (electron transfer flavoprotein subunit alpha)
- ETFB (electron transfer flavoprotein subunit beta)
- ETFDH (electron transfer flavoprotein dehydrogenase)
- FDX1 (ferredoxin 1)
- FDX2 (ferredoxin 2)
- GFUS (GDP-L-fucose synthase)
- GLDC (glycine decarboxylase)
- GLRX (glutaredoxin)
- GLRX2 (glutaredoxin 2)
- GLRX3 (glutaredoxin 3)
- GLRX5 (glutaredoxin 5)
- GPX2 (glutathione peroxidase 2)
- GRXCR1 (glutaredoxin and cysteine rich domain containing 1)
- GSR (glutathione-disulfide reductase)
- HAAO (3-hydroxyanthranilate 3,4-dioxygenase)
- HSD17B6 (hydroxysteroid 17-beta dehydrogenase 6)
- IDH3B (isocitrate dehydrogenase (NAD(+)) 3 non-catalytic subunit beta)
- IDO1 (indoleamine 2,3-dioxygenase 1)
- LOXL2 (lysyl oxidase like 2)
- MAOB (monoamine oxidase B)
- ME1 (malic enzyme 1)
- ME2 (malic enzyme 2)
- MT-CO1 (mitochondrially encoded cytochrome c oxidase I)
- MT-CO2 (mitochondrially encoded cytochrome c oxidase II)
- MT-CO3 (mitochondrially encoded cytochrome c oxidase III)
- MT-CYB (mitochondrially encoded cytochrome b)
- NCF1 (neutrophil cytosolic factor 1)
- NCF2 (neutrophil cytosolic factor 2)
- NDUFA12 (NADH:ubiquinone oxidoreductase subunit A12)
- NDUFS1 (NADH:ubiquinone oxidoreductase core subunit S1)
- NDUFS2 (NADH:ubiquinone oxidoreductase core subunit S2)
- NDUFS3 (NADH:ubiquinone oxidoreductase core subunit S3)
- NDUFS6 (NADH:ubiquinone oxidoreductase subunit S6)
- NDUFV2 (NADH:ubiquinone oxidoreductase core subunit V2)
- NOX4 (NADPH oxidase 4)
- NQO2 (N-ribosyldihydronicotinamide:quinone dehydrogenase 2)
- P4HA2 (prolyl 4-hydroxylase subunit alpha 2)
- PHGDH (phosphoglycerate dehydrogenase)
- PHYH (phytanoyl-CoA 2-hydroxylase)
- POR (cytochrome p450 oxidoreductase)
- PTGES2 (prostaglandin E synthase 2)
- QDPR (quinoid dihydropteridine reductase)
- RDH16 (retinol dehydrogenase 16)
- SDHB (succinate dehydrogenase complex iron sulfur subunit B)
- SDHC (succinate dehydrogenase complex subunit C)
- SDHD (succinate dehydrogenase complex subunit D)
- SH3BGRL3 (SH3 domain binding glutamate rich protein like 3)
- SRD5A1 (steroid 5 alpha-reductase 1)
- SUOX (sulfite oxidase)
- SURF1 (SURF1 cytochrome c oxidase assembly factor)
- TXNDC17 (thioredoxin domain containing 17)
- TXNRD1 (thioredoxin reductase 1)
- TXNRD3 (thioredoxin reductase 3)
- UGDH (UDP-glucose 6-dehydrogenase)
- UQCR11 (ubiquinol-cytochrome c reductase, complex III subunit XI)
- XDH (xanthine dehydrogenase)
